Organism: Candida tropicalis MYA-3404
Source: Gene Ontology annotations
Aspect: biological process
Evidence codes: IEA electronic annotation

Genes annotated directly (3):
- CTRG_01013 (uncharacterized protein): acts upstream of or within, IEA
- OCH1 (Och1p): acts upstream of or within, IEA
- MNS1 (mannosyl-oligosaccharide 1,2-alpha-mannosidase): acts upstream of or within, IEA

GO term: N-glycan processing
The conversion of N-linked glycan (N = nitrogen) structures from the initially transferred oligosaccharide to a mature form, by the actions of glycosidases and glycosyltransferases. The early processing steps are conserved and play roles in glycoprotein folding and trafficking.
Identifier: GO:0006491
Synonyms: N-linked glycoprotein maturation
Parent terms: is a glycoprotein biosynthetic process; part of protein N-linked glycosylation
